protein kinase C signaling
Homo sapiens, Gene Ontology annotations

A series of reactions, mediated by the intracellular serine/threonine kinase protein kinase C, which occurs as a result of a single trigger reaction or compound.

Identifier: GO:0070528
Synonyms: PKC signal transduction; protein kinase C signal transduction
Parent terms: is a intracellular signal transduction
Aspect: biological process
Evidence codes: IDA direct assay; IEA electronic annotation

Genes annotated directly (4):
- PRKCA (protein kinase C alpha): involved in, IDA PMID:20228790; IEA
- PRKCD (protein kinase C delta): involved in, IEA
- PRKCB (protein kinase C beta): involved in, IDA PMID:20228790; IEA
- SLC26A6 (solute carrier family 26 member 6): involved in, IDA PMID:15990874
